Organism: Xenopus tropicalis
Source: Alliance of Genome Resources disease annotations
Evidence codes: IEA electronic annotation

Associated genes (2):
- ikbkg (inhibitor of nuclear factor kappa B kinase subunit gamma): implicated via orthology, IEA based on IKBKG (Hsa), Ikbkg (Mmu)
- nsdhl (NAD(P) dependent 3-beta-hydroxysteroid dehydrogenase NSDHL): implicated via orthology, IEA based on Nsdhl (Mmu)

Disease: Bloch-Sulzberger syndrome
A genodermatosis occurring mostly in females and characterized by skin changes in three phases - vesiculobullous, verrucous papillomatous, and macular melanodermic. Hyperpigmentation is bizarre and irregular. Sixty percent of patients have abnormalities of eyes, teeth, central nervous system, and skin appendages.
Identifier: DOID:12305
Synonyms: Bloch-Siemens-Sulzberger syndrome; Bloch-Siemens syndrome; incontinentia pigmenti; incontinentia pigmenti, familial male-lethal type; Incontinentia pigmenti syndrome; incontinentia pigmenti, type II
Parent terms: is a pigmentation disease; is a Skin Abnormalities; is a Genetic Skin Diseases; is a Multiple Abnormalities
